Organism: Rattus norvegicus
Source: Alliance of Genome Resources disease annotations
Evidence codes: IEA electronic annotation

Associated genes (1):
- Exosc9 (exosome component 9): implicated via orthology, IEA based on EXOSC9 (Hsa), RRP45 (Sce)

Disease: pontocerebellar hypoplasia type 1D
A pontocerebellar hypoplasia type 1 characterized by severe hypotonia and motor neuronopathy detectable at birth or in infancy that has material basis in homozygous or compound heterozygous mutation in the EXOSC9 gene on chromosome 4q27.
Identifier: DOID:0112323
Synonyms: EXOSC9-RELATED CONDITION; PCH1D
Parent terms: is a autosomal recessive disease; is a pontocerebellar hypoplasia type 1
